SMC1B (Homo sapiens): relations recorded in curated interaction databases

SMC1B interacts with CCNF (BioGRID) [PMID 36114006]; CDCA5 (BioGRID) [PMID 26186194]; FANCD2 (BioGRID) [PMID 31180492]; H2BC21 (IntAct/BioGRID) [PMID 30021884]; MYCN (BioGRID) [PMID 35013218]; NEURL4 (IntAct) [PMID 29426014]; RAD21 (IntAct/BioGRID) [PMID 26344197, 28514442, 33961781]; REC8 (BioGRID) [PMID 12759374]; SLTM (IntAct/BioGRID) [PMID 30021884]; SMC3 (BioGRID) [PMID 12759374, 26344197]; STAG1 (BioGRID) [PMID 26344197]; STAG2 (BioGRID) [PMID 26344197].
SMC1B is in a complex with RAD21 (IntAct) [PMID 14681455, 24797474, 30479058, 32409525]; RAD21L1 (IntAct) [PMID 14681455, 24797474, 30479058, 32409525]; REC8 (IntAct) [PMID 14681455, 24797474, 30479058, 32409525]; SMC3 (IntAct) [PMID 14681455, 24797474, 30479058, 32409525]; STAG3 (IntAct) [PMID 14681455, 24797474, 30479058, 32409525].